chromosome passenger complex (GO:0032133)
Mus musculus, miEAA, GO Annotations indirect mature

microRNAs (20):
- mmu-miR-1195
- mmu-miR-1199-5p
- mmu-miR-138-5p
- mmu-miR-1896
- mmu-miR-204-5p
- mmu-miR-24-3p
- mmu-miR-290a-5p
- mmu-miR-292a-5p
- mmu-miR-298-5p
- mmu-miR-301b-3p
- mmu-miR-3082-5p
- mmu-miR-3089-5p
- mmu-miR-3106-5p
- mmu-miR-363-5p
- mmu-miR-5101
- mmu-miR-5119
- mmu-miR-5135
- mmu-miR-546
- mmu-miR-706
- mmu-miR-709
